# negative regulation of mitotic actomyosin contractile ring contraction

Organism: Nakaseomyces glabratus CBS 138
Source: Gene Ontology annotations
Aspect: biological process
Evidence codes: IEA electronic annotation

Any process that stops, prevents or reduces the frequency, rate or extent of mitotic actomyosin contractile ring contraction.

Genes annotated directly (1):
- CAGL0M10153g: acts upstream of or within, IEA

Identifier: GO:1903472
Synonyms: down regulation of contractile ring contraction involved in cell cycle cytokinesis involved in mitotic cell cycle; down regulation of cytokinesis, actomyosin ring contraction involved in mitotic cell cycle; down regulation of mitotic actomyosin contractile ring contraction; down-regulation of contractile ring contraction involved in cell cycle cytokinesis involved in mitotic cell cycle; down-regulation of cytokinesis, actomyosin ring contraction involved in mitotic cell cycle; down-regulation of mitotic actomyosin contractile ring contraction
Parent terms: is a negative regulation of mitotic cytokinetic process; is a regulation of mitotic actomyosin contractile ring contraction
Regulates: negatively regulates mitotic actomyosin contractile ring contraction
